Dxr protein complex
Pseudomonas aeruginosa PAO1, Gene Ontology annotations

A protein complex that is involved in the MEP pathway of IPP biosynthesis. It catalyzes the NADP-dependent rearrangement and reduction of 1-deoxy-D-xylulose-5-phosphate (DXP) to 2-C-methyl-D-erythritol 4-phosphate (MEP).

Identifier: GO:1990065
Synonyms: 1-deoxy-D-xylulose 5-phosphate reductoisomerase complex
Parent terms: is a protein-containing complex
Aspect: cellular component
Evidence codes: IBA biological aspect of ancestor

Genes annotated directly (1):
- dxr (1-deoxy-D-xylulose 5-phosphate reductoisomerase): part of, IBA
